# X-linked intellectual developmental disorder 109

Organism: Drosophila melanogaster
Source: Alliance of Genome Resources disease annotations
Evidence codes: IEA electronic annotation

A syndromic X-linked intellectual disability characterized by mildly to moderately impaired intellectual development associated with learning difficulties, communication deficits, attention problems, hyperactivity, and autistic behavior and that has material basis in disruption of the FMR2 gene (AFF2), either by expansion of a CCG repeat in the 5-prime untranslated region or by deletion.

Associated genes (1):
- lilli (lilliputian): implicated via orthology, IEA based on AFF2 (Hsa)

Identifier: DOID:0080984
Synonyms: AFF2-related condition; fragile site on chromosome Xq28; fragile XE syndrome; FRAXE; FRAXE mental retardation syndrome; FRAXE syndrome
Parent terms: is a syndromic X-linked intellectual disability; is a X-linked recessive disease; is a fragile X syndrome
